Organism: Drosophila melanogaster
Source: Alliance of Genome Resources curated wild-type expression

Genes expressed here (1):
- tll (tailless): (embryonic stage 11, in situ reporter) PMID:12835380

Structure: Ppd2 neuroblast
Neuroblast 2 of the posterior dorsal protocerebrum.
Identifier: FBbt:00005872
Parent terms: is a dorsal posterior protocerebral neuroblast
